# HOXD3 (homeobox D3)

Organism: Homo sapiens
Source: ChEA3 tissue library, skin
Content: genes co-expressed with the factor in samples of this tissue

Co-expressed genes (300):
AC016700.6, NICOL1, RPS28P7, YDJC, ADISSP, MZT2A, NUBP2, CPA2, MZT2B, POLE4, TUSC2, DDT, PRELID1, EMC6, ISCA1P4, NDUFAF8, PRR7, C19orf33, DDN, BAD, PIN1, MANBAL, STK16, LSM7, PEX10,
SELENOH, SYCE1L, RPS21, JTB, SLC25A39, TNFRSF6B, TMEM141, AC012314.1, AC012314.2, AC012314.3, AC012314.4, AC012314.5, AC012314.6, RP11-408P14.1, METRN, PRSS21, RPS19BP1, DGCR6L, METTL27, PUSL1, PHF5A, FASTK, RPS6KB2, RP1-199H16.6, URM1,
MLST8, RPS12, LKAAEAR1, MRPL12, SLC2A4RG, CCNQ, POMGNT1, AC004967.7, MRPL11, BAX, DCXR, PRR22, ISOC2, TOMM6, GPSM3, E2F1, TSPAN17, NSMF, NLE1, SCAND1, SDHAF1, DRD2, SDF2L1, AC004556.1, CCNO,
SUMO3, DNPH1, RELL2, ATP5F1D, RAB5IF, MTFP1, PPP1R14B, TMUB1, SRM, AC097359.2, TGM4, ARL6IP4, AC007325.4, ZNHIT2, RP4-742C19.12, B4GALT2, TNFSF9, HRAS, ATG4D, SYT8, NPM3, CRYGC, SNRNP25, LAGE3, FAM174C,
SSNA1, CLMB, MYBPHL, RP11-241F15.9, MPDU1, BBLN, SMKR1, ECSIT, GPX1, LYLDT1, RP11-763B22.3, TMEM191A, TSSC4, NHP2, NENF, TMEM238, UCK1, FNDC4, ZNF511, CSF3, MRGBP, BAIAP2L2, EMD, FAM27B, PPDPF,
C19orf25, CHCHD10, STX10, RPS2P46, RPS2P5, C1orf122, INO80E, DEF8, METTL26, ATP5MF, RPLP0, DUS3L, FBXW5, PTGES2, RNF126, IZUMO1R, COPRS, SERTAD1, NRL, ATF5, SSBP4, HCG4, POLD2, CTB-60B18.23, BORCS8-MEF2B,
DDX49, COX8A, ARRB2, GFER, RPL27A, TAF10, GUK1, MRPL41, VSTM2L, GTPBP6, TMEM52, UQCC4, ERI3, TEDC2, CTU2, NUDT8, FAU, ABHD16B, TOMM7, MADCAM1, CTDNEP1, SELENOW, GTF3A, TCEA2, GGACT,
MRPS12, MCRIP2, KRT8P12, RP11-573D15.1, MAZ, TSEN54, MRPL23, DPH2, FUCA1P1, BCL7C, EI24, NUTM2E, MRPL37, DOHH, FDX2, IZUMO4, NABP2, NXT1, AP2S1, MYBL2, RPS6KA4, TRMT61A, ATP5ME, BAK1, PLA2G1B,
S100A3, FDXR, SURF6P1, MT1E, CHLSN, AUP1, ZDHHC16, MRPS34, IRAK1, KCTD17, TIMM13, TRPC2, RP11-259G18.1, CCNB1IP1, NPW, TMEM183A, RHOD, DYNC2I2, COPE, TMEM42, POP7, DDA1, RP11-108M9.5, ZNF205, TRAF7,
APRT, ATOX1, CCDC124, DUSP9, KRTAP10-6, EIF3G, SIVA1, DCTPP1, RP11-216L13.21, CRYBA2, GPR137, PRADC1, CHCHD2, HAGHL, ELOF1, ZDHHC12, TMEM160, NMB, APH1A, NT5C, WIZ, NAA80, RPS5, RPS29, ZNF219,
LSM2, ZNRD2, DPM2, BABAM1, PAXX, PRSS3, SENP3, FBXL6, ZNF358, REX1BD, BRMS1, TMEM129, RPL13A, HOXC5, MRPL38, XRCC3, RPL41, HIGD2A, RP11-345I18.6, TSPO, RPS27, HOXB7, RPS10-NUDT3, RP11-216P16.6, NUDT16L1,
ADAT3, RNF151, AGBL5, KATNB1, FBL, ELK1, FBXW9, MVB12A, CARD19, RP11-779O18.2, UBE2M, STARD3, EIF3F, SZRD1, ENTR1, TIMM10, STRA13, NOC4L, IMP4, PXMP2, USP21, OR7E38P, SERPINF2, MYPOP, UXT
